# H3K4me1 kidney mm9

Organism: Mus musculus
Source: Enrichr library ENCODE Histone Modifications 2015
Set type: genes marked by a histone modification in a cell type, from ChIP-seq
Resource: http://genome.ucsc.edu/ENCODE/downloads.html

Genes (2000):
1110019D14Rik, 1110036E04Rik, 1500009L16Rik, 1500012K07Rik, 1600023N17Rik, 1600029I14Rik, 1700003E16Rik, 1700003M07Rik, 1700028J19Rik, 1700031P21Rik, 1700051A21Rik, 1700060C20Rik, 1700065J11Rik, 1700088E04Rik, 1700096J18Rik, 1700108J01Rik, 1700125H03Rik, 1810024B03Rik, 1810030O07Rik, 1810055G02Rik, 1810064F22Rik, 2010204K13Rik, 2200002D01Rik, 2310020H05Rik, 2310034G01Rik,
2310043L19Rik, 2410002F23Rik, 2410004I01Rik, 2510002D24Rik, 2610016A17Rik, 2610318N02Rik, 2610507I01Rik, 2700099C18Rik, 2810442N19Rik, 2900041M22Rik, 3110040N11Rik, 3930402G23Rik, 4833412C05Rik, 4833428L15Rik, 4921504E06Rik, 4930429B21Rik, 4930433B08Rik, 4930444M15Rik, 4930444P10Rik, 4930449E01Rik, 4930511M06Rik, 4930562C15Rik, 4930568G15Rik, 4930581F22Rik, 4931408D14Rik,
4931429P17Rik, 4932435O22Rik, 4933405D12Rik, 4933427E11Rik, 5031439G07Rik, 5430416N02Rik, 5730409E04Rik, 6330409D20Rik, 6330418K02Rik, 6430550D23Rik, 6430562O15Rik, 6530411M01Rik, 6820408C15Rik, 7420701I03Rik, 8030442B05Rik, 9030404E10Rik, 9130401M01Rik, 9330158H04Rik, A130010J15Rik, A230028O05Rik, A330069E16Rik, A630076J17Rik, A930005H10Rik, A930011G23Rik, AA414768,
AA474331, AA543186, Aaas, Aar2, Aars2, Aatf, Abca7, Abcc1, Abcc10, Abcc6, Abcd2, Abcf2, Abhd15, Abi3bp, Ablim2, Acad8, Acads, Acd, Acmsd, Acot12, Acot4, Acot5, Acot7, Acp2, Acp3,
Acsf2, Acsf3, Acsl6, Acsm3, Ada, Adam3, Adam5, Adamts10, Adamtsl1, Adcy7, Adgb, Adgrg3, Adgrl2, Adra2c, Adrb2, Aebp1, Afg3l1, Agbl2, Agbl3, Agk, Agpat5, AI182371, AI197445, AI413582, AI597479,
Aire, Airim, Akain1, Akr1c20, Alb, Aldh1a1, Aldh1a3, Aldh1b1, Aldh3b1, Aldh5a1, Aldh7a1, Aldoa, Alkal1, Alkal2, Alkbh3, Alkbh7, Alox15, Mak, Alx4, Amdhd1, Amer3, Amigo1, Amigo3, Anapc1, Anapc15,
Anapc2, Angptl7, Angptl8, Ankrd26, Ankrd35, Ankrd37, Ankrd52, Ankrd53, Ankrd54, Ankrd55, Ankrd60, Anln, Ano10, Ano8, Ano9, Antkmt, Antxr1, Anxa3, Anxa9, Dao, Ap1b1, Ap1g2, Ap1s1, Ap3b2, Ap5s1,
Ap5z1, Apbb3, Apcs, Apela, Apex1, Apoa4, Apob, Apoc3, Apol10b, Areg, Arfgap3, Arfgef2, Arg1, Arhgap11a, Arhgap20, Arhgap23, Arhgap24, Arhgap28, Arhgap8, Arhgdib, Arhgef26, Arhgef4, Arl4d, Arl6, Arl6ip5, Armc3,
Armc6, Armc9, Arpin, Dok1, Art5, Arvcf, As3mt, Asah2, Asb15, Ascl4, Asgr1, Asns, Aspm, Asrgl1, Atad5, Atat1, Atg10, Atoh1, Atoh7, Atp5f1d, Atp5if1, Atp5pb, Atp5pd, Atp6v0b, Atp6v0e2,
Atp6v1c2, Atp6v1e2, Atp8b3, Atp8b5, Atrip, Rad54l, AV039307, Aven, Avpi1, AW551984, AW554918, Azgp1, B230217C12Rik, B3galnt1, B3galt4, B3gnt8, B430212C06Rik, B4galt1, B4galt7, B9d2, Babam1, Baiap3, Barhl2, BB283400, Bbof1,
Bbox1, Bbs1, Bbs7, BC003965, BC005764, BC016579, BC029214, BC037034, BC048546, BC051628, BC055111, BC061194, BC089491, Bcap29, Bcas3os1, Bcl2l11, Bco1, Bhlha9, Bloc1s3, Bms1, Brd9, Brix1, Brme1, Bst2, Btbd10,
Btbd19, Btbd8, Btnl10, Bud13, C030034I22Rik, C1qtnf2, C1qtnf4, C1qtnf9, C4bp, C530005A16Rik, C6, C9, Ca10, Ca7, Cables2, Cabyr, Cacfd1, Cacna1a, Cacnb1, Cad, Calca, Camk2g, Caml, Camsap3, Camta2,
Cand2, Cpb2, Card14, Carinh, Carmil3, Casc3, Catip, Cbr3, Cbx7, Cc2d1a, Cc2d1b, Ccbe1, Ccdc125, Ccdc13, Ccdc134, Ccdc137, Ccdc138, Ccdc15, Ccdc150, Ccdc158, Ccdc167, Ccdc180, Ccdc24, Ccdc39, Ccdc40,
Ccdc61, Ccdc66, Ccdc68, Ccdc74a, Ccdc8, Ccdc97, Cckbr, Ccl6, Ccnb2, Ccne1, Ccr1, Cct6b, Cd180, Cd200l1, Cd248, Cd38, Cd40, Cdc20, Cdc25b, Cdc25c, Cdc42bpg, Cdc50b, Cdh20, Cdhr1, Cdk10,
Cdk11b, Cdk18, Cdk5r2, Cdk5rap3, Cdkn3, Cdr2l, Ceacam20, Cebpz, Celf4, Celf6, Cenpa, Cenpe, Cenph, Cenpt, Cep104, Cep131, Cep152, Cep170, Cep290, Cep76, Cep78, Cep89, Cercam, Cerk, Ces1e,
Ces1f, Ces2b, Ces2e, Ces2g, Cfap157, Cfap210, Cfap300, Cfap43, Cfap45, Cfap68, Cfap70, Cfap74, Cfap91, Cfap96, Ch25h, Chac1, Chchd5, Chd1l, Chd2, Chek1, Cherp, Chmp1a, Chmp1b, Chp2, Chrm1,
Chst1, Chst10, Chst14, Cideb, Cimap1b, Cldn11, Cldn22, Cldn23, Cldn7, Cln5, Clns1a, Clpp, Cmklr2, Cmtm3, Cmtm7, Cmya5, Cnksr1, Cntln, Cntn1, Col11a2, Col14a1, Col23a1, Col25a1, Col6a5, Col8a1,
Cope, Copg2, Cops7a, Cops8, Coq2, Cox18, Cped1, Cpne7, Cpt1b, Cpt1c, Cptp, Crb1, Creld2, Crispld2, Crocc, Crppa, Crtc1, Csdc2, Cstad, Ctsa, Ctsh, Ctxn3, Cuedc2, Cxcl1, Cxcl3,
Cyb561d1, Cyb5r2, Cybrd1, Cyfip2, Cygb, Cyp26a1, Cyp2c38, Cyp2d12, Cyp2d40, Cyp2s1, Cyp2t4, Cyp4f13, Cyp4f14, Cyp4f17, Cyp4v3, Cyp8b1, Czib, D030040B21Rik, D030047H15Rik, D130043K22Rik, D230030E09Rik, D430020J02Rik, D430041D05Rik, D630023F18Rik, Daam2,
Daglb, Dand5, Dapl1, Dck, Dclk1, Dclre1c, Dctpp1, Ddc, Ddit3, Ddx10, Ddx20, Ddx23, Ddx41, Ddx51, Ddx56, Decr2, Dennd10, Dennd6b, Depdc1b, Depdc5, Derl3, Dgcr2, Dgkb, Dgkh, Dgki,
Dglucy, Dhcr24, Dhfr, Dhps, Dhrs13, Dhx30, Diablo, Dipk1b, Dixdc1, Dkc1, Dkk1, Dlec1, Dlgap5, Dmac2l, Dmrt2, Dmrt3, Dmrta2, Dnaaf11, Dnah1, Dnai2, Dnaja3, Dnajb2, Dnajb3, Dnajc10, Dnajc22,
Dnajc9, Dnase1l2, Dnttip1, Dok7, Dpcd, Dph2, Dph5, Dpm2, Dpp10, Dpp7, Dpp9, Dpy19l3, Dpysl3, Drc11, Drc4, Drd4, Drg2, Dscc1, Dsn1, Dtna, Duox2, Dusp18, Dusp26, Dusp9, Dxo,
Dxz4, Dynlt2b, E130018N17Rik, E130112N10Rik, E130201H02Rik, Ebf1, Ebp, Ecrg4, Efcab12, Efhc1, Efna1, Eftud2, Egr3, Ehd4, Lbp, Eif2b1, Eif4e, Eif5a2, Elac2, Elf3, Elmod2, Elovl3, Elovl4, Elp3, Emc9,
Emilin2, En1, Enox1, Enpp6, Entpd1, Entpd3, Entpd5, Entr1, Eola1, Epcam, Epha1, Epha3, Ephx4, Eps8l3, Erap1, Ercc6l2, Ercc8, Ereg, Erfe, Erg28, Ergic3, Erich1, Erlin2, Ero1b, Esr1,
Esyt3, Etnppl, Etv4, Evi5, Exo5, Exoc3, Exoc7, Exosc1, Exosc7, Exph5, F3, F930015N05Rik, Faah, Faap100, Faap24, Fabp1, Fabp7, Fadd, Fam124a, Fam174c, Fam184b, Fam20a, Fam227a, Fam3a, Fam43b,
Fam47e, Fanca, Fancb, Fancd2os, Fancg, Fancm, Fastkd3, Fbln2, Fbln5, Fbxl16, Fbxl8, Fbxl9, Fbxo39, Fbxo4, Fbxo42, Fbxo43, Fcna, Fdft1, Fdps, Fdx2, Fdxacb1, Fen1, Fendrr, Ferry3, Fes,
Ffar4, Fgb, Fgd2, Fgf10, Fgf15, Fgf7, Fgfr2, Fhdc1, Fhl2, Fibcd1, Filip1, Fkbp11, Fkbp1b, Fmo2, Fn3krp, Fndc3c1, Fndc4, Fndc5, Fndc7, Focad, Foxd3, Foxf2, Foxp2, Foxq1, Fpgt,
Fra10ac1, Frk, Fsbp, Fscn1, Fstl5, Ftcd, Fubp3, Fundc2, Fuom, Fut1, Fxyd4, Fzd3, Gaa, Gabarapl2, Gabra1, Gabra4, Gabrb3, Gabrd, Gabrq, Gad1os, Gadd45gip1, Azin2, Gal, Galk1, Galnt12,
Galnt5, Gapvd1, Gask1a, Gata2, Gata3, Gata4, Gata5, Gatd3a, Gbp2, Gbp3, Gcc2, Gcgr, Gemin2, Gemin6, Get3, Gfra2, Ggh, Ggt5, Ggta1, Gimap3, Gimap7, Gja1, Gja4, Gk5, Glipr2,
Glod4, Glt1d1, Glt8d2, Gm10033, Gm10046, Gm10280, Gm10390, Gm11468, Gm11627, Gm12238, Gm12522, Gm12530, Gm13003, Gm13749, Gm14204, Gm15348, Gm15413, Gm16023, Gm1653, Gm16576, Gm16617, Gm16845, Gm16894, Gm19522, Gm19710,
Gm20556, Gm2109, Gm2518, Gm266, Gm3716, Gm4278, Gm5083, Gm5431, Gm5833, Gm6213, Gm9054, Gm973, Gm9899, Gm9961, Gmip, Gmppb, Gnai3, Gnal, Gnb1l, Gne, Gng3, Gng4, Gng8, Gnmt, Golt1a,
Gon4l, Gp2, Gp9, Gpalpp1, Gpat3, Gpatch3, Gpc5, Gpn2, Gpn3, Gpr12, Gpr153, Gpr156, Gpr176, Gpr21, Gpr62, Gpr75, Gpr83, Gprc5b, Grhl1, Grhl3, Grid2, Grm3, Grtp1, Grwd1, Gsc,
Gsdme, Gstm2, Gstm4, Gstm7, Gsto1, Gsto2, Gtf2f1, Gtf2h3, Guca2b, Gucy2g, H1f2, H1f3, H2-Q2, H2-T11-ps, H2-T27, H2ac10, H2ac12, H2ac15, H3c1, H3c3, H3c4, Hars1, Hars2, Has2, Haus4,
Haus5, Hax1, Hbq1b, Hck, Hcn3, Ppox, Hcrtr2, Hdac3, Hdhd3, Heatr1, Hebp2, Heph, Heyl, Hfm1, Hgfac, Hhipl1, Hinfp, Hirip3, Hkdc1, Hmgcll1, Hnmt, Hoxa11, Hoxa9, Hoxb6, Hoxc12,
Hoxd1, Hoxd13, Hpdl, Hpgds, Hps1, Hps6, Hpse, Hr, Hrh1, Hs3st1, Hs3st6, Hscb, Hsf4, Hspa1l, Hspb6, Hspb7, Hspb8, Htr3a, Hyou1, Icam5, Icmt, Icosl, Ifi35, Ifi44, Ifit1,
Ifit1bl2, Ifit3b, Ifnlr1, Ift172, Ift27, Ift38, Ift52, Ift70a1, Ift74, Ift81, Igf2, Igf2bp3, Igfbp1, Igsf6, Ikzf3, Il17re, Il22ra1, Il23a, Il27ra, Il31ra, Il34, Il6ra, Il7, Inf2, Ing4,
Inhbc, Ints11, Ints4, Ipo4, Ipp, Iqcb1, Iqgap3, Iqub, Irak4, Irf5, Irf7, Isg20, Isoc2a, Isy1, Isyna1, Itfg1, Itga11, Itga2, Itga7, Itih5, Jakmip3, Jmjd7, Josd1, Josd2, Jrk,
Kash5, Kat5, Kat8, Kbtbd11, Kbtbd12, Kcnab2, Kcnd3, Kcng4, Kcnh8, Elk1, Kcnip3, Kcnk12, Kcnmb1, Kcnmb2, Kcnmb4, Kcnn1, Kcnrg, Kcnt1, Kctd12b, Kctd7, Kif17, Kif19a, Kif24, Kif26b, Kif2a, Kif2c,
Kif3a, Kif3b, Kif5a, Kif6, Kif9, Klhdc1, Klhdc4, Klhl14, Klhl17, Klhl18, Klhl23, Klhl32, Klhl38, Klhl5, Klk1b11, Kmt5a, Knstrn, Kptn, Kremen2, Krt222, Lactb, Lamc2, Lamc3, Larp7, Layn,
Lca5, Lca5l, Lcn2, Lctl, Ldb2, Lect2, Lekr1, Lemd1, Leng8, Letmd1, Lgals1, Lgals12, Lgi3, Lhfpl3, Lhpp, Lhx4, Liat1, Lima1, Limk1, Lin7b, Lingo4, Liph, Tbx1, Lman2l, Lmbr1,
Lmbrd1, Lmf1, LOC100503496, Lonp1, Lpcat2, Lrat, Lrif1, Lrmda, Lrr1, Lrrc36, Lrrc45, Lrrc61, Lrrc66, Lrrc71, Lrrc74b, Lrrc8e, Lrriq3, Lrrn2, Lsg1, Lss, Ltbp4, Ltc4s, Luc7l, Lum, Lxn,
Ly6a, Lysmd3, Lzic, Mab21l3, Macrod1, Macroh2a2, Mad1l1, Mad2l1bp, Madd, Mafb, Magoh, Mak16, Mall, Man1b1, Map1s, Marcksl1, Mars1, Masp2, Mast3, Matn3, Lpcat4, Mc1r, Mcat, Mcidas, Mcub,
Meaf6, Med18, Med6, Mep1b, Hgf, Mettl13, Mettl18, Mettl4, Mfap2, Mfsd2b, Mgarp, Mgmt, Mical1, Miga1, Mims2, Mir100hg, Mir106a, Mir1895, Mir18b, Mir1905, Mir1967, Mir199a-1, Mir203, Mir20b, Mir212,
Mir297-1, Mir3069, Mir3073a, Mir3089, Mir3093, Mir30a, Mir374b, Mir374c, Mir3971, Mir421, Mir423, Mir449c, Mir467f, Mir5132, Mir688, Mir744, Mira, Mirlet7d, Mirlet7g, Mis18a, Mitd1, Mknk1, Mkrn2os, Mks1, Mlf1,
Mllt10, Mmab, Mmachc, Mmut, Mnmip1, Mocos, Mogs, Mospd2, Mov10, Moxd1, Mpdu1, Mpv17, Mpzl2, Mr1, Mrln, Mrm2, Mrm3, Mrpl15, Mrpl30, Mrpl4, Mrpl52, Mrpl53, Mrpl55, Mrps12, Mrps5,
Mrto4, Msh3, Msto1, Msx3, Mt3, Mtarc1, Mterf2, Mtfp1, Mtfr2, Mtg2, Mthfd1l, Mtmr11, Mtmr9, Mtrfr, Mtrr, Mtx3, Mus81, Mvb12a, Mvk, Mx1, Myadml2, Myh14, Myl6b, Myl9, Myo3b,
Naglu, Nat10, Natd1, Nbas, Ncapg2, Nccrp1, Nckap5, Ncln, Ncmap, Drg1, Ndufa2, Ndufaf1, Ndufaf7, Ndufs8, Nedd8, Nek1, Nek2, Nek3, Nek4, Nelfe, Nemp1, Nes, Neu2, Neurod1, Nf1,
Nfkbib, Nfkbiz, Nhej1, Nherf2, Niban1, Nicol1, Nkain4, Nkd2, Nkx2-2os, Nkx3-1, Nkx3-2, Nlgn1, Nlgn2, Nlgn3, Nmb, Nme6, Nmnat1, Nmral1, Noazfp, Nog, Nol10, Notch4, Npas2, Cnp, Nppc, Npy2r,
Nqo1, Nr1h3, Nr2f1os, Nrg2, Nrg4, Nrip2, Nrip3, Nsg2, Nsmce1, Nsmce2, Nsun5, Nt5c, Nt5c1a, Nt5c2, Nt5dc3, Nt5m, Ntf5, Ntrk1, Ntrk3, Nubp1, Nudt1, Nudt18, Nudt2, Nuf2, Nufip1,
Nup107, Nup133, Nup155, Nup42, Nup85, Nvl, Nwd2, Nxnl2, Nxph3, Nyap1, Oas1b, Oas1c, Odad4, Ogfod3, Ogg1, Olfm4, Olfml1, Olfml3, Onecut2, Ooep, Oscp1, Osgep, Otop3, Otx2os1, Ovca2,
Oxld1, Oxsm, P2rx1, P3h4, P4htm, Padi2, Paf1, Paip2b, Pam, Panx1, Pappa, Pard6a, Parn, Parp14, Pars2, Pcbp3, Pcdh8, Pcdhgc4, Pced1a, Pcgf5, Pcolce, Pcolce2, Pcsk2, Pcyox1, Pdcd2,
Pdcl3, Pde11a, Pde4b, Pde8b, Pdxk-ps, Pdxp, Peli3, Pex7, Pfdn5, Pgap2, Pgbd5, Pgpep1l, Phactr1, Phactr2, Phf1, Phkb, Phlda3, Phospho2, Phtf1, Phtf1os, Pierce1, Pigb, Pigbos1, Pigu, Pigv,
Pigyl, Pigz, Pip5k1b, Pisd, Pitrm1, Pjvk, Pkdrej, Plaat5, Platr21, Plcd4, Pld2, Pld3, Plekha3, Plekha6, Plekhg5, Plekhh2, Plekhm2, Plekhn1, Plgrkt, Plin2, Plk4, Plppr4, Pls1, Pltp, Plxna4os1,
Pnma1, Pnma2, Pnpt1, Poc1a, Podn, Podxl, Pofut2, Pogk, Pola2, Pold2, Pole2, Poll, Polr1h, Polr1has, Polr2f, Polr2k, Pomgnt1, Pomp, Pon3, Pop4, Pou2af3, Pou3f1, Pou3f2, Ppa1, Ppan,
Ppih, Ppm1m, Ppp1r13l, Ppp1r36, Ppp1r3c, Ppp1r42, Ppp2r1b, Ppp2r5d, Ppp4r4, Ppt1, Pramel12, Prdm1, Prdm8, Preb, Prelp, Prex1, Prickle3, Prkaca, Prkcsh, Pkd2, Prkrip1, Prmt2, Prob1, Pros1, Prox1,
Proz, Prr7, Prss35, Prss57, Prtn3, Psat1, Psd, Psmb7, Psmd9, Psmg1, Psmg2, Psmg3, Psrc1, Ptcd2, Ptch2, Ptchd1, Ptpn18, Ptpn5, Ptpn6, Ptprh, Ptrh1, Pwp2, Pxdn, Pxk, Pycr1,
Pycr2, Pyroxd2, Pyurf, Qng1, Qrfprl, Qsox1, Rab10os, Rab27a, Rab33a, Rab3b, Rab3gap2, Rab40b, Rad1, Rad51ap2, Rad9a, Ralb, Ramp2, Rangrf, Rapsn, Rarres1, Rasal1, Rasd1, Rasgef1a, Rasgrf1, Rasgrf2,
Rassf6, Raver2, Rbbp5, Rbm12b1, Rbm20, Rbm42, Rbm8a, Rbmx2, Rbp1, Rcan3, Rce1, Rd3, Rdh11, Rdh12, Rdh18-ps, Reck, Recql5, Reep2, Rela, Rem2, Rexo2, Rfx5, Rfx6, Rfx8, Rgs10,
Rgs11, Rgs19, Rgs2, Rgs7bp, Rhbdl2, Rhoc, Rhoj, Rhoq, Rhpn1, Ribc2, Riiad1, Rims1, Ripor3, Rln1, Rmc1, Rmp24, Rnf144b, Rnf157, Rnf227, Rnf25, Rnf34, Rnf39, Rnf41, Ropn1l, Ros1,
Rpap1, Rpap3, Rpf1, Rpl10a, Rpl12, Rpl13, Rpl35, Rplp1, Rpp21, Rpp25, Rpp25l, Rps16, Rps19bp1, Rps26, Rps6ka4, Rps6kb2, Rrn3, Rsad1, Rsl1, Rsph4a, Rsph9, Rtp3, Rundc3a, Rwdd2b, S100a1,
S100a13, S100a6, S100b, Saal1, Sack1d, Sall4, Sapcd2, Sarm1, Sars2, Sbspon, Sc5d, Scaper, Scara3, Scara5, Scarf2, Scarna13, Sccpdh, Scd4, Scin, Scn3b, Sco2, Scpep1os, Scrt2, Sec22c, Sec62,
Selenoi, Sema3f, Sema3g, Sema4a, Sema5b, Sema6c, Senp5, Senp7, Septin12, Septin4, Serpina10, Serpinb1a, Serpinb9, Setdb1, Sez6l, Sf3b6, Sfmbt1, Sfta2, Sftpb, Sgcz, Sh2b1, Sh3bgr, Sh3rf3, Shank3, Shc4,
Shisa3, Shisa9, Shisal2a, Shroom3, Shtn1, Siae, Sidt1, Simc1, Sirt4, Sirt6, Skic8, Slbp, Slc10a2, Slc12a9, Slc13a5, Slc16a13, Slc16a3, Slc16a8, Slc17a2, Slc17a5, Slc17a9, Rfc1, Slc19a3, Slc1a2, Slc22a3,
Slc23a3, Slc24a4, Slc25a14, Slc25a34, Slc26a4, Slc26a6, Slc29a2, Slc2a8, Slc30a10, Slc30a6, Slc32a1, Slc35a4, Slc35b4, Slc36a2, Slc37a2, Slc38a12, Sat2, Slc38a3, Slc39a11, Slc41a3, Slc46a1, Slc46a2, Slc4a11, Slc4a3, Slc5a5,
Slc60a1, Slc68a1, Slc6a17, Slc6a3, Slc6a4, Slc7a11, Slc8a2, Slc9a4, Slc9a8, Slc9a9, Slco1a1, Slco2a1, Slco2b1, Slco4a1, Smim30, Smim43, Smim48, Smox, Smpd1, Smpd3, Smpd5, Smpx, Smtnl1, Smug1, Smyd5,
Snai3, Snapc5, Sned1, Snf8, Snhg11, Snhg5, Snora17, Snora26, Snora28, Snora44, Snora61, Snord110, Snord49a, Snord58b, Snord61, Snord87, Snrnp200, Snrnp27, Snrnp40, Snupn, Sod3, Sox14, Sox5, Sox8, Sox9,
Spa17, Spaca7, Sparc, Spata18, Spata2l, Spata33, Spata45, Spata7, Spg7, Sppl2b, Spryd3, Spryd4, Spsb1, Sptbn4, Sptlc1, Src, Srd5a3, Srgap1, Ssna1, Sspn, Ssr2, St3gal2, St3gal4, St7, St8sia4,
Stag3, Steap1, Sting1, Stk32a, Stk32c, Stkld1, Stmn1, Stom, Stox2, Stpg1, Stpg3, STRA13, Strip2, Sult2b1, Sun2, Supt4a, Supv3l1, Surf6, Suv39h2, Sv2c, Swsap1, Sybu, Syde1, Syf2, Syn2,
Syndig1l, Synpo2, Syt12, Syt13, Syt2, Sytl2, T2, Tac1, Tada2a, Taf6l, Tafa3, Tafa4, Tagln3, Tal2, Taldo1, Tars1, Tars2, Tasl, Tasp1, Tbc1d16, Tbc1d32, Tbc1d9b, Tbl2, Tbl3, Tbx15,
Tbxas1, Tcea2, Tcf19, Tchhl1, Tcim, Tcirg1, Tcn2, Tctn2, Tdrd5, Tead2, Tedc2, Telo2, Tex14, Tex22, Tex54, Tex9, Tfam, Tff2, Tfpt, Tfr2, Tgfb1, Tgfbi, Tgfbrap1, Tgm5, Thap7,
Thbs3, Thnsl2, Thyn1, Ticam2, Ticrr, Tigar, Tigd3, Timd2, Timm10, Timm50, Tinf2, Tjap1, Tlcd1, Tlcd3a, Tll2, Tlr5, Tm2d3, Tm7sf2, Tmc3, Tmco6, Tmed1, Tmed4, Tmed6, Tmem106c, Tmem108,
Tmem114, Tmem119, Tmem128, Tmem132a, Tmem139, Tmem145, Tmem154, Tmem161a, Tmem163, Tmem167b, Tmem177, Tmem179b, Tmem208, Tmem216, Tmem218, Tmem221, Tmem229b, Tmem236, Tmem255b, Tmem258, Tmem35b, Tmem45b, Tmem67, Tmem74b, Tmem86b,
Tnfaip6, Tnfaip8, Tnfrsf18, Tnfrsf25, Tnfsf18, Tnfsf9, Tnip2, Tnk1, Toe1, Tonsl, Top2a, Tor1b, Tpgs2, Tprg1l, Tradd, Trank1, Trappc12, Trf, Trim15, Trim26, Trim3, Trim36, Trim56, Trim9, Trip13,
Trmt61a, Tro, Trp53cor1, Trpm2, Trpm6, Tsen2, Tshr, Tsn, Tspan11, Tssc4, Ttc34, Ttc38, Ttll1, Tuba1a, Tuba1b, Tubb2b, Tubg2, Tubgcp2, Tuft1, Twf2, Txlnb, Tymp, Tyro3, Tyw1, Ubap1l,
Ube2l6, Ube2t, Ube2v2, Ubtd2, Uchl3, Ufsp2, Ugcg, Ugt1a10, Ugt1a2, Ugt1a7c, Ugt2b34, Uhrf1, Ulk3, Unc13a, Unc45a, Unk, Upf3a, Urb1, Urm1, Uroc1, Urod, Usp11, Usp13, Usp2, Utp11,
Utp20, Utp23, Vars2, Vax1, Vcam1, Vill, Vipr1, Vps16, Vps18, Vps28, Vps37d, Vps53, Vstm2a, Vtcn1, Vti1b, Vwa2, Vwa3a, Vwa7, Wars1, Washc5, Wdr11, Wdr19, Wdr25, Wdr54, Wdr5b,
Wdr62, Wdr74, Wdr86, Whr1, Wif1, Wipf2, Wnt2b, Wnt6, Wscd1, Wwox, Xab2, Xkr9, Xrcc1, Xrcc5, Yipf1, Yipf2, Ypel4, Zbed5-ps, Zbtb20, Zbtb49, Zbtb8b, Zc3h12d, Zc3h7b, Zdhhc16, Zdhhc23,
Zdhhc24, Zdhhc3, Zer1, Zfand2b, Zfp108, Zfp119b, Zfp13, Zfp133-ps, Zfp213, Zfp235, Zfp251, Pex1, Zfp275, Zfp28, Zfp280b, Zfp286, Zfp316, Zfp369, Zfp382, Zfp383, Zfp422, Zfp429, Zfp446, Zfp457, Zfp493,
Zfp511, Zfp512b, Zfp52, Zfp523, Zfp526, Zfp572, Zfp579, Zfp595, Zfp597, Zfp599, Zfp607a, Zfp61, Zfp637, Zfp646, Zfp65, Zfp653, Zfp677, Zfp688, Zfp710, Zfp764, Zfp764l1, Zfp784, Zfp819, Zfp830, Zfp85os,
Zfp872, Zfp874a, Zfp92, Zfp93, Zfp933, Zfp938, Zfp948, Zfp963, Zfp974, Zfp983, Zfpl1, Zic5, Zkscan16, Zkscan6, Zmat2, Zmat3, Znhit1, Zpbp2, Zscan20, Zswim4, Zup1, Zyg11a
